Organism: Homo sapiens
Source: Enrichr library Rare Diseases AutoRIF Gene Lists
Set type: genes associated with a disease
Resource: https://amp.pharm.mssm.edu/geneshot/

Genes (38):
ABO, AHR, BCL2, CAD, CCL2, CD4, CD40, CD68, CD86, CDKN2A, CXCL10, CXCR1, CXCR2, DAO, FAM111B, GALE, HAL, HLA-DRB4, HP, ICAM1, ITCH, MAK, MARCO, MKI67, MOS,
MPV17, NES, NUCLEOLIN, PIP, PLAT, POLI, POLL, POR, PPY, SARS1, STAT3, TNF, ZNF341

Gene set: Pillay syndrome
